# Manlignant and unknown neoplasms of brain and nervous system

Organism: Homo sapiens
Source: Enrichr library PheWeb 2019
Set type: genes mapped to variants associated with a trait
Resource: http://pheweb.sph.umich.edu/

Genes (13):
ABAT DTX3 GRM7 AC002365.1 LRRC4C CLTA RP5-1052I5.2 GNE SGCG RHBDF2 RGS18 BRINP3 ZFPM2
